Organism: Homo sapiens
Source: Harmonizome dataset Rummagene Transcription Factor Associations 2026
Set type: transcription factor
Association: gene-transcription factor associations from automated text-mining of biomedical literature
Measurement: association by text-mining

Genes (17):
AR, CAMSAP2, CCNA2, CDK2, CHEK1, DPP4, ESR1, ESR2, GSK3B, HSP90AB1, MAPK14, NCOA2, PPARG, PRSS1, PTGS2, RXRA, SCN5A

Set: PMC11481653-mmc33.pdf-128-AR_AR
Study: PMC11481653
